Regulon: AT1G77200 binding targets (part 3 of 3)
Species: Arabidopsis thaliana
Database: Plant Cistrome DAP-seq (O'Malley et al. 2016)
Family: AP2EREBP
Product: Integrase-type DNA-binding superfamily protein
GEO sample: GSM1925024
Assay: DAP-seq on PCR-amplified, unmethylated leaf genomic DNA
Peaks: 21450
Target rule: peak summit from 1,000 bp upstream to 200 bp downstream of the gene start

Genes with a peak near their start, continued:
AT5G40790, AT5G40830, AT5G40860, AT5G40880, AT5G40900, AT5G40970, AT5G40980, AT5G41071, AT5G41130, AT5G41140, AT5G41180, AT5G41265, AT5G41280, AT5G41350, AT5G41400, AT5G41450, AT5G41460, AT5G41470, AT5G41500, AT5G41590, AT5G41620, AT5G41850, AT5G41860, AT5G41908, AT5G41920,
AT5G41940, AT5G41950, AT5G42060, AT5G42070, AT5G42110, AT5G42120, AT5G42200, AT5G42210, AT5G42232, AT5G42235, AT5G42250, AT5G42320, AT5G42570, AT5G42640, AT5G42655, AT5G42765, AT5G42770, AT5G42825, AT5G42850, AT5G42860, AT5G42895, AT5G42905, AT5G42910, AT5G43020, AT5G43120,
AT5G43140, AT5G43211, AT5G43230, AT5G43245, AT5G43410, AT5G43420, AT5G43520, AT5G43620, AT5G43680, AT5G43950, AT5G44230, AT5G44320, AT5G44330, AT5G44360, AT5G44540, AT5G44565, AT5G44568, AT5G44574, AT5G44575, AT5G44710, AT5G44820, AT5G44900, AT5G44950, AT5G44960, AT5G44980,
AT5G45280, AT5G45360, AT5G45410, AT5G45573, AT5G45630, AT5G45700, AT5G45730, AT5G45910, AT5G45920, AT5G45950, AT5G45990, AT5G46020, AT5G46025, AT5G46080, AT5G46105, AT5G46170, AT5G46600, AT5G46640, AT5G46730, AT5G46874, AT5G47090, AT5G47229, AT5G47290, AT5G47300, AT5G47360,
AT5G47380, AT5G47460, AT5G47480, AT5G47550, AT5G47570, AT5G47590, AT5G47620, AT5G47660, AT5G47690, AT5G47830, AT5G47940, AT5G48020, AT5G48050, AT5G48240, AT5G48620, AT5G48655, AT5G48750, AT5G48900, AT5G48970, AT5G48980, AT5G49110, AT5G49138, AT5G49215, AT5G49280, AT5G49320,
AT5G49370, AT5G49435, AT5G49448, AT5G49500, AT5G49525, AT5G49530, AT5G49555, AT5G49610, AT5G49665, AT5G49770, AT5G49800, AT5G49840, AT5G49850, AT5G49900, AT5G49920, AT5G49945, AT5G50020, AT5G50040, AT5G50290, AT5G50360, AT5G50423, AT5G50450, AT5G50500, AT5G50880, AT5G50890,
AT5G50970, AT5G50990, AT5G51130, AT5G51140, AT5G51195, AT5G51250, AT5G51260, AT5G51280, AT5G51360, AT5G51380, AT5G51420, AT5G51490, AT5G51500, AT5G51510, AT5G51840, AT5G51900, AT5G51950, AT5G51960, AT5G52130, AT5G52390, AT5G52420, AT5G52450, AT5G52530, AT5G52540, AT5G52550,
AT5G52552, AT5G52730, AT5G52815, AT5G52820, AT5G52840, AT5G52970, AT5G52975, AT5G53050, AT5G53070, AT5G53080, AT5G53260, AT5G53270, AT5G53420, AT5G53500, AT5G53588, AT5G53590, AT5G53710, AT5G53720, AT5G53770, AT5G54040, AT5G54067, AT5G54210, AT5G54300, AT5G54520, AT5G54531,
AT5G54540, AT5G54720, AT5G54820, AT5G54830, AT5G54850, AT5G54855, AT5G54970, AT5G54980, AT5G55050, AT5G55220, AT5G55330, AT5G55350, AT5G55360, AT5G55400, AT5G55410, AT5G55505, AT5G55508, AT5G55580, AT5G55670, AT5G55680, AT5G55780, AT5G55840, AT5G55855, AT5G55856, AT5G55893,
AT5G55960, AT5G56020, AT5G56040, AT5G56070, AT5G56075, AT5G56140, AT5G56160, AT5G56570, AT5G56590, AT5G56670, AT5G56730, AT5G56890, AT5G56940, AT5G57035, AT5G57060, AT5G57080, AT5G57170, AT5G57300, AT5G57310, AT5G57460, AT5G57510, AT5G57570, AT5G57640, AT5G57700, AT5G57720,
AT5G57830, AT5G57860, AT5G57887, AT5G57960, AT5G57970, AT5G58000, AT5G58005, AT5G58020, AT5G58030, AT5G58100, AT5G58210, AT5G58410, AT5G58450, AT5G58480, AT5G58490, AT5G58510, AT5G58530, AT5G58610, AT5G58660, AT5G58740, AT5G58750, AT5G58790, AT5G58980, AT5G58990, AT5G59020,
AT5G59130, AT5G59140, AT5G59240, AT5G59305, AT5G59385, AT5G59450, AT5G59540, AT5G59616, AT5G59732, AT5G59760, AT5G59770, AT5G59830, AT5G59840, AT5G59945, AT5G59950, AT5G59970, AT5G60060, AT5G60160, AT5G60170, AT5G60320, AT5G60460, AT5G60530, AT5G60680, AT5G60700, AT5G60820,
AT5G60990, AT5G61050, AT5G61140, AT5G61170, AT5G61240, AT5G61290, AT5G61330, AT5G61400, AT5G61412, AT5G61490, AT5G61495, AT5G61610, AT5G61620, AT5G61630, AT5G61710, AT5G61800, AT5G61820, AT5G61830, AT5G61880, AT5G61890, AT5G61940, AT5G61990, AT5G61997, AT5G62060, AT5G62110,
AT5G62130, AT5G62200, AT5G62290, AT5G62330, AT5G62340, AT5G62350, AT5G62400, AT5G62510, AT5G62580, AT5G62620, AT5G62660, AT5G62930, AT5G63000, AT5G63010, AT5G63100, AT5G63130, AT5G63170, AT5G63180, AT5G63370, AT5G63380, AT5G63410, AT5G63440, AT5G63480, AT5G63520, AT5G63690,
AT5G63830, AT5G63900, AT5G63930, AT5G63940, AT5G64090, AT5G64160, AT5G64220, AT5G64230, AT5G64320, AT5G64380, AT5G64420, AT5G64430, AT5G64450, AT5G64480, AT5G64640, AT5G64650, AT5G64670, AT5G64680, AT5G64710, AT5G64730, AT5G64850, AT5G65100, AT5G65120, AT5G65130, AT5G65240,
AT5G65290, AT5G65300, AT5G65400, AT5G65440, AT5G65480, AT5G65530, AT5G65575, AT5G65609, AT5G65615, AT5G65620, AT5G65650, AT5G65660, AT5G65840, AT5G65850, AT5G65860, AT5G65880, AT5G65960, AT5G65990, AT5G66050, AT5G66053, AT5G66060, AT5G66150, AT5G66240, AT5G66270, AT5G66330,
AT5G66340, AT5G66420, AT5G66470, AT5G66500, AT5G66540, AT5G66710, AT5G66755, AT5G66810, AT5G66816, AT5G66840, AT5G66910, AT5G67010, AT5G67020, AT5G67170, AT5G67411, AT5G67455, AT5G67610, AT5G67630, AT5G67640, ATA20, ATAF2, ATARCA, AtATG18a, ATB BETA, ATB' GAMMA,
ATCHR12, ATCHX8, ATCSA-1, ATCSLB05, ATECP31, ATERDJ3A, ATG18C, ATG8E, ATGLR1.2, ATGP4, ATGRIP, ATGSTF13, ATH9, ATHXK4, ATI1, ATI2, AtIPCS3, ATK1, ATK2, ATK3, ATK4, AtkdsA1, ATL15, ATL43, AtLEA4-1,
ATM, ATMAP4K ALPHA1, ATMAP65-6, ATN1, ATP3, AtPOT1a, ATPUP13, ATPXG2, ATRER1C1, ATS1, AtS40-3, ATS9, ATSMC2, ATSPO11-1, ATSYP24, ATTRX4, ATU2AF35A, ATVPS33, ATWHY2, ATX1, ATXR2, ATXR5, ATXR6, ATZW10, AUF1,
AUF2, AUG2, AUG4, AUL1, AVA-P2, AVP1, AXS2, AZG1, B160, B73, BAG2, BAM6, BARD1, BAS, BBX14, BBX21, BBX32, BCA5, BEH3, BES1, BET10, BETA-OHASE 1, BETA-VPE, BGAL14, BGAL2,
BGAL3, BGLU1, BGLU10, BGLU15, BGLU17, BGLU19, BGLU25, BGLU3, BGLU33, BGLU42, BGLU44, BGLU47, BGLU7, BGLU8, BGLU9, bHLH093, BHLH100, bHLH11, bHLH38, BHLH92, BIGYIN, BIL4, BIN2, BIN4, BIO1,
BIOF, BLH4, BLH8, BLT, BNS, BON2, BOP1, BOR5, BPM1, BPM4, BPS1, BPS2, BRCC36A, BRU6, BRXL4, BS1, BS14A, BSK1, BSK10, BSK11, BSK3, BSK4, BSK7, BSK9, BT2,
BT3, BT5, BTI3, BUBR1, bZIP1, bZIP16, BZIP24, BZIP25, bZIP44, bZIP5, BZO1, BZO2H1, BZO2H3, c-NAD-MDH2, C4H, CAC1, CAC2, CAC3, CAF1b, CAK1AT, CAK4, CAM3, CAM4, CAM5, CAND1,
CARAB-AK-LYS, CARB, CASP1, CAT4, CAT5, CAT6, CAX1, CAX2, CAX4, CB5-A, CB5-E, CBL, CBL2, CBL3, CCC1, CCD1, CCD7, CcdA, CCoAOMT1, CCP1, CCP2, CCR1, CCR3, CCS52A2, CDC2,
CDC20.4, cdc2cAt, CDC48B, CDC48C, CDC6, CDF3, CDI, CDKB1;2, CDKB2;2, CDKC2, CDKD1;3, CDKE;1, CDPK1, CDT1, CEL5, CEN2, CEP1, CER1, CER7, CER9, CESA1, CESA2, CESA5, CEV1, CGL1,
CGR3, ChiC, CHL, ChlAKR, CHLI1, CHR1, CHR8, CHX14, CHX17, CHX18, CHX20, CHX25, CI51, CIB1, CIL, CINV1, CINV2, CIP111, CIP7, CIPK13, CIPK18, CIPK21, CIPK22, CIPK5, CK1,
CKA3, CKB1, ckl10, CKL13, ckl4, ckl8, CKS, CKS2, CLASP, CLC-D, CLC-E, CLE13, CLE14, CLE16, CLE19, CLE41, CLE43, CLH1, CLH2, CLPB3, CLPC1, CLPP3, CLPP6, CLPS3, CLPS5,
CLUB, CMPG1, CMT1, CNGC10, CNGC15, CNGC16, CNGC18, CNGC8, CNGC9, CNI1, CNX2, CNX7, COAD, COB, COBL11, COI1, COL1, COL3, COL5, COP13, COPT3, COPT4, COQ3, COR15A, COR413-PM1,
COR413IM1, COR47, CORI3, COS1, COV1, COX17, COX6B, CPB, cpHsc70-2, CPK15, CPK16, CPK22, CPK32, CPK4, Cpn60alpha2, CPNIFS, CPR1, CPSF30, CPSF73-II, cPT4, cPT8, CPUORF47, CR4, CRD1, CRF2,
CRF3, CRF4, CRF7, CRF8, CRK26, CRK3, CRK31, CRK32, CRK42, CRR21, CRR28, CRT1, CRT1b, CRY2, CS26, CSD2, CSI1, CSLC6, CSLD6, CSLE1, CSLG1, CSN5B, CSTF77, CSY3, CSY5,
CTF18, CTF2B, CUC1, CUE1, CUL1, CWLP, CXE12, CXE13, CXE17, CXE20, CXIP1, CXIP2, CXIP4, CYCA3;1, CYCB1;5, CYCB2;4, CYCD3;1, CYCD7;1, CYCH;1, CYCP1;1, cycp3;1, CYCP4;1, CYCP4;3, CYCT1;3, CYP705A15,
CYP705A18, CYP705A23, CYP705A8, CYP706A1, CYP707A4, CYP708A3, CYP709B2, CYP71, CYP716A2, CYP718, CYP71A19, CYP71B10, CYP71B22, CYP71B31, CYP71B37, CYP71B8, CYP71B9, CYP72A7, CYP76C2, CYP77B1, CYP81D4, CYP81F2, CYP83A1, CYP86A8, CYP96A3,
CYP96A4, CYP96A5, CYP97A3, CYS1, CYSA, CYSB, CYTC6A, DAN1, DBP1, DCP2, DDB1A, DDB2, DDL, DEAR2, DEAR3, DEG12, DEG14, DEG3, DEG6, DEP, DFO, DGAT3, DGK1, DGK2, DGK4,
DGK7, DGR1, DGR2, DGS1, DHAR1, DHAR2, DHDPS1, DHS1, DHS2, DI21, DIC3, DIM1A, DIM1B, DIN4, DIP2, DiT1, DiT2.2, DL1B, DL1C, DL1D, DL1E, DLAH, DMP1, DMP7, DMR6,
DOF2, DOF6, DOG1, DOT2, DPA4, DPBF2, DPMS1, DPMS2, DRB4, DRB5, DRH1, DRIP1, DRP3B, DRP5A, DRT102, DRT112, DSPTP1, DYT1, E13L3, EBS1, EBS3, EC1.3, EC1.4, EC1.5, ECA3,
ECP63, ECR1, ECS1, ECT6, ECT9, EDA11, EDA3, EDA30, EDA4, EDA5, EDA9, EDM2, EDS1, EER5, EFS, EGY2, EHB1, EHD1, EHD2, EIF2, EIF3G2, EIF3K, EIF4A1, eIFiso4G1, eIFiso4G2,
EIR1, ELC, ELF4-L1, ELF6, ELF7, ELIP2, ELO3, EMB1006, emb1129, emb1187, emb1473, emb1644, EMB1674, EMB1687, emb1692, EMB175, EMB1789, EMB1865, EMB1895, EMB1923, EMB1968, EMB2001, EMB2083, EMB2219, EMB2247,
EMB2261, EMB2279, emb2394, emb2411, EMB2421, emb2444, EMB2453, EMB2719, EMB2730, emb2735, emb2737, emb2742, EMB2765, EMB2770, EMB2771, EMB2788, EMB2795, EMB2820, EMB3011, EMB3103, EMB3127, EMB3135, EMB3142, EMB3143, EMB93,
EMF1, EML3, ENO1, ENODL1, ENODL14, ENODL16, ENODL17, ENODL18, ENODL19, ENODL2, ENODL9, EPS1, ER, ERD1, ERD10, ERD14, ERD2, ERD3, ERD4, ERD7, ERD9, ERF10, ERF11, ERF3, ERF5,
ERF53, ERF9, ERG28, ERL1, ERL2, ESC, ESE2, ESL1, ESP1, ETFBETA, ETP1, EULS3, EXL4, EXL7, EXLA1, EXLA2, EXLA3, EXO70D1, EXO70H3, EXO70H6, EXO84B, EXPA12, EXPA13, EXPA16, EXPA21,
EXPA5, EXPA9, EXPB1, EXPB3, EXT12, EYE, F2KP, FAB1D, FAD6, FADA, FAP1, FAP3, FAR1, FAS2, FATB, FBA8, FBH1, FBH2, FBP7, FBS1, FBS3, FBS4, FBW2, FD4, FdC2,
FDM1, FDM3, FEI1, FEI2, Fes1C, Fh5, FHIT, FIO1, FIP1, FIP2, FIS1B, FLA13, FLA15, FLA16, FLA17, FLA18, FLA2, FLA8, FLC, FLN1, FLS3, FP6, FPA, FPF1, FPS2,
FRA3, FRI, FRS10, FRS2, FRS4, FRS6, FRS9, FRUCT5, FSD3, FT1, FTRA1, FTSH11, FtsHi1, FU, FUC95A, FUS6, FUS9, FUT8, FZL, FZR3, G3Pp4, G4, G6PD5, GA3OX4, GAD2,
GAE6, GAF1, GalAK, GALS1, GALS2, GALS3, GAMMA CA1, GAMMA CA2, GAMMA-VPE, GAPB, GAPCP-2, GASA2, GASA3, GATA11, GATA12, GATA16, GATA20, GATA6, GATA7, GATL2, GATL3, GATL4, GATL5, GAUT1, GAUT10,
GAUT11, GAUT13, GAUT14, GAUT15, GAUT3, GAUT6, GAUT9, GB2, GBF2, GBF3, GC2, GCL1, GCL2, GCN2, GDCH, GDI, GDI1, GDPD4, GDU4, GDU6, GER2, GG1, GGPS6, GH3.1, GH3.4,
GH9A1, GH9B1, GH9B14, GH9B18, GH9B5, GH9B7, GH9B8, GH9C1, GH9C3, GHR1, GID1A, GIK, GILP, GIP1, GIP2, GK-1, GLC, GLCAK, GlcNAc1pUT1, GlcNAc1pUT2, GLDH, GLE1, GLIP3, GLIP6, GLP10,
GLP9, GLR1.4, GLR2.2, GLR2.3, GLR3.4, GLT1, GLX1, GLX2-1, GLX2-5, GLY3, GMD1, GNL2, GolS1, GolS2, GolS3, GONST2, GOS12, GPAT6, GPAT8, GPDHC1, GPP1, GR1, GRF1, GRF10, GRF7,
GRF8, GRF9, GRP-3, GRP20, GRP5, GRP9, GRX4, GRX480, GS1, GSA1, GSA2, GSL04, GSL05, GSL1, GSL12, GSL8, GSNAP, GSTF10, GSTF11, GSTF6, GSTF7, GSTT2, GSTU10, GSTU20, GSTU23,
GSTU3, GSTU4, GSTU5, GSTU6, GSTU8, GT18, GT2, GTB1, GTE7, GTE8, GTG2, GulLO1, GulLO2, GUS2, H2AXA, HA5, HAC12, HAC4, HAC5, HAF01, HAG1, HAI3, HAL3A, HAM2, HAOX1,
HAOX2, HAP6, HAT14, HB16, HB26, HBP5, HBT, HCA2, HCD1, HCF107, HCF136, HCF152, HD1, HDA18, HDA6, HDA7, HDA9, HDG3, HDH, HEB1, hemb2, HEMD, hemf2, HFR1, HGO,
HGPT, HIPP20, HIRA, HIT1, HIT3, HK3, HKL3, HL, HMGA, HMGB1, HMGB2, HMT-1, HO4, HOL2, Hop1, Hop2, HOS1, HP6, HPL1, HPR3, HPY2, Hrd1A, HSC70-1, HSF1, HSFA1D,
HSFA3, HSFA7A, HSFB2A, HSP18.2, HSP70, HSP81-2, HSP90.1, HST, HT1, HTA12, HTA2, HTA7, HTA9, HTB2, HUA2, HVA22A, HVA22C, HVA22D, HVA22E, HVA22H, HVA22K, HWI1, HYR1, IAA15, IAA16,
IAA28, IAA5, IBR10, ICDH, ICK1, ICK5, ICL, ICR1, IDD5, IDH-IV, IDH-V, IGPD, ILP1, IMD2, IMPA-2, IMPA-4, IMPA-5, IMPA-8, IMS1, INH3, iPGAM2, IPT3, IPT6, IQD1, IQD11,
iqd15, IQD16, iqd2, IQD20, IQD23, IQD25, IQD3, IRT2, IRX14-L, IRX15-L, ISA3, ISPD, ISPF, J20, J3, JAX1, JAZ11, JAZ3, JAZ5, JAZ6, JMJ14, KAT3, KCO3, KCS11, KCS7,
KDTA, KEA1, KEA2, KEA4, KEG, KEU, KIN1, KIN2, KIWI, KNAT2, KNAT3, KNAT5, KNATM, KOM, KRP2, KRP6, KT1, LACS8, LACS9, LAF1, LARP6a, LAS1, LAX3, LBA1, LBD11,
LBD16, LBD22, LBD41, LBD42, LBD9, LCAT3, LCR28, LCR31, LCR54, LCR58, LCR68, LCR69, LCR72, LCR75, LCR76, LCR9, LCV1, LD, LDA, LDL1, LEA, LEA14, LEA18, LEA4-5, LEJ2,
LEW3, LFR, LGT9, LHCA1, Lhca6, LHCB2.3, LHCB4.2, LHCB6, LHT2, LIF2, LIL3:1, LINC2, LIP1, LKP2, LNO1, LOG9, LOH1, LOI1, LON2, LOS2, LOX3, LOX5, LPA3, LPP2, LPP3,
LpxA, LRL3, LRR XI-23, LRS1, LRX3, LSF1, LSH2, LSH3, LSH5, LSH9, LSM3B, LSM8, LST8-1, LSU1, LSU2, LSU3, LTI30, LTI65, LTI78, LTO1, LTP2, LUP1, LYK4, LYK5, MAC5C,
MAF1, MAGO, MAMI, MAML-4, MAN1, MAN5, MAN7, MAP1D, MAP2A, MAPKKK14, MAPKKK18, MAPKKK7, MAPR2, MAPR4, MBAC1, MBD7, MBF1C, MC1, MC9, MCA1, MCCA, MCM10, MCM2, MCM4, MCM9,
MCT2, MDP40, MEB1, MED10A, MED22B, MED32, MED9, MEE23, MEE25, MEE26, MEE27, MEE31, MEE44, MEE48, MEE49, MEE50, MEE60, MEF20, MEF21, MEF8, MEF9, MEI1, MEK1, MENG, MES10,
MES3, MES4, MES6, MES9, MET1, MFDX2, MFP1, MFP2, MGD1, MGP4, MGT2, MGT4, MGT7, MHX, MIF3, MIND, MIR156b, MIR156d, MIR156h, MIR157c, MIR158b, MIR165b, MIR166d, MIR166e, MIR168b,
MIR169f, MIR169h, MIR169k, MIR169l, MIR169m, MIR169n, MIR172b, MIR390a, MIR398a, MIR404, MIR416, MIR777, MIR824, MIR834, MIR835, MIR848, MIR849, MIR860, MIR864, MIR866, MIR868, MIRO1, MIRO2, MIS12, MKK5,
MKK6, MKK9, MKS1, ML4, MLO3, MLO5, MLP168, MLP328, MMD1, MMH-1, MOL1, MOM, MOR1, MORF1, MORF3, MORF6, MOS2, MOS6, MOT2, MPK10, MPK12, MPK17, MPK19, MPK20, MPK4,
MRH2, MRL7-L, MRLK, MRPL11, MS3, MSH3, MSH5, MSH6, MSL3, MSR1, MSR2, MSRB3, MSS1, MST1, MT1A, MT2A, MTA, MTACP-1, mtACP3, MTHFR1, MTHFR2, mtHsc70-1, MTM1, MTN1, MTO1,
MTO2, MTO3, MTR4, MUB4, MUB5, MUR3, MYA2, MYB111, MYB112, MYB119, MYB12, MYB120, MYB122, MYB25, MYB33, MYB3R-3, MYB3R-4, MYB3R-5, MYB46, MYB5, MYB50, MYB56, MYB64, MYB65, MYB80,
MYB87, MYB97, MYB99, MYBC1, MYC2, MYC3, MYC4, NAC003, NAC023, NAC027, NAC045, NAC048, NAC050, NAC058, NAC066, NAC067, NAC069, NAC075, NAC100, NAC13, NAC2, NAC3, NAD-ME2, NAGK, NAGS1,
NAGS2, NAKR1, NAKR2, NAKR3, NAP, NAP5, NAP57, NAP7, NAR1, NAT7, NATA1, NBP35, NCBP, NCED5, NCED6, NCED9, NCLPP7, NCRK, NDA2, NDF5, NDL1, NDL2, NDL3, NDP1, NEK1,
NEK3, NEK5, NEK6, Nek7, NERD, NET1B, NET2C, NET4A, NF-YA10, NF-YA4, NF-YB11, NF-YB2, NF-YB3, NF-YC1, NF-YC4, NF-YC6, NF-YC7, NFS1, NFU1, NFU4, NFU5, NFXL2, NG1, NHD2, NHL3,
NHX8, NIA1, NIC2, NIC3, NIG1, NIMIN-2, NIMIN1, NKS1, NMNAT, NOA1, NodGS, NOF1, NOL, NOV, NOXY38, NP1, NP2, NP3, NPC5, NPR3, NPX1, NRAMP2, NRAMP4, NRP1, NRPA1,
NRPB1, NRPB3, NRPB7, NRPB8B, NRPB9B, NRPD1A, NRPD2A, NRPE7, NRS/ER, NRT1.7, NRT2:1, NS1, NTF2B, NTH2, NTL8, NTM1, NTMC2T2.1, NTMC2T4, NTMC2T5.1, NTMC2T5.2, NTMC2T6.1, NTMC2T6.2, NTRA, NTRB, NTT,
NUC-L2, NUDT2, NUDT6, NUDT7, NUDX1, NUDX19, NUDX26, NUDX27, NUFIP, NUP1, OASC, OBP1, OEP16-1, OEP6, OEP7, OEP80, OFP13, OFP4, OFP6, OFP7, OGG1, OHP2, OLEO2, OLEO4, OMT1,
OPR1, OPR2, OPS, OPT4, OPT8, ORA59, ORC6, ORG4, ORP1C, OSH1, OSM34, OTLD1, OTP43, OTP51, OTP80, OTP81, OVA5, OVA9, OWL1, OXA1, OZF2, OZS1, P1R3, P4H2, P58IPK,
P5CS2, PA200, PAB6, PAB7, PAB8, PAC, PAD2, PAD3, PAE2, PAF2, PAG1, PAI2, PANK2, PAO3, PAO5, PAP15, PAP21, PAP23, PAP25, PAP26, PAP8, PAP9, PAPS3, PAR1, PAR2,
PARC6, PAT2, PBC1, PBC2, PBP1, PCFS4, PCL1, PDC2, PDC3, PDCB1, PDCB4, PDE135, PDE247, PDE331, PDE338, PDE340, PDF1.2, PDF1.5, PDF2.1, PDIL1-5, PDIL5-1, PDIL5-4, PDV1, PDX1.2, PELPK1,
PELPK2, PEPKR2, PERK10, PERK11, PERK14, PERK15, PERK4, PERK7, PES2, PETE1, PEX1, PEX11D, PEX11E, PEX12, PEX13, PEX19-2, PEX6, PFA-DSP2, PFC1, PFD1, PFD3, PFD5, PFI, PFK2, PFK5,
PFK7, PFT1, PGGT-I, PGIP1, PGL2, PGL34, PGM, PGM2, PGP1, PGPS2, PGR3, PGR5, PGSIP5, PH1, PHB3, PHB4, PHOS32, PHOT2, Phox1, PHR1, PHR2, PHS1, PHT1;7, PHT1;8, PHT3;1,
PHT4;3, PI-4KBETA2, PI4K GAMMA 1, PIA1, PIF3, PIL6, PIN1, PIN5, PIP1;4, PIP2;5, PIPK10, PIPK11, PIRL8, PIRL9, PIS2, PK1, PK1B, PKP-ALPHA, PKp3, PLA-I{beta]2, PLA2-ALPHA, PLA2-BETA, PLC1, PLDP2, PLIM2b,
PLP3a, PLP3b, PLS, PMAT1, PMAT2, PME1, PME3, PME31, PME38, PME44, PMEPCRF, PMP, PMP22, PMS1, PMSR1, PMT6, PMZ, PnsB1, PnsB2, PnsB3, PnsL2, POD1, POK, POLA3, POLD4,
POM1, POP1, POP4, PORB, PP2-A1, PP2-A13, PP2-B11, PP2-B6, PP2A-1, PP2A-2, PP2A-3, PP2C5, PP2CA, PP2CG1, PP7, PPa4, PPC4, PPCK2, PPD6, PPH, PPT1, PPT2, PQL3, PRA1.B1, PRA1.B2,
PRA1.B4, PRA1.B6, PRA1.E, PRA1.F4, PRA1.G1, PRA8, PREP2, PRF3, PRF4, PRF5, PRHA, PRK5, PRMT11, PRMT3, PRN, PRORP3, ProT3, PRP1, PRP2, PRP39, PRP4, PRP40C, PRS3, PRX52, PS1,
PSAD-2, PSAH-1, PSAH2, PSAK, PSAO, PSAT, PSB27, PSB29, PSBO1, PSBQA, PSRP3/2, PSY1, PTAC13, PTAC2, PTAC3, PTAC5, PTM, PTP1, PTR1, PUB18, PUB19, PUB22, PUB24, PUB43, PUB45,
PUB9, PUM10, PUM3, PUP14, PUP16, PUR4, PUT5, PUX3, PWD, PWP2, PYD4, PYL11, PYL12, PYL13, PYL5, PYL7, PYM, PYR4, PYRD, QSOX1, QUA1, QUA3, QUL1, QWRF9, RAB18,
RAB1C, RAB8, RABA1b, RABA1f, RABA1g, RABA2D, RABA3, RABA4B, RABA5E, RABC2A, RABE1e, RABG3A, RABG3c, RABH1a, RABH1d, RACK1C_AT, RAD23A, RAD23B, RAD23C, RAD4, RAD52-2, RAD9, RALF1, RALFL24, RALFL31,
RANGAP1, RAP2.1, RAP2.6, RAP2.9, RARE1, RAS1, RAV1, RBK2, RBL12, RBL13, RBL14, RBL3, RBL6, RBP45A, RBR1, RCA, RCAR1, RCI3, RD2, RD20, RDM1, RDM4, RDUF2, RECA2, RECQ4A,
RECQL2, REP, REV, REV3, RFC3, RFI2, RFNR1, RGF6, RGL3, RGP2, RGP5, RGS1, RH1, RHA1, RHA3A, RHA3B, RHD1, RHL41, RHM1, RHON1, RHS12, RHS16, RHS6, RIBA2, RIC1,
RIC2, RIC3, RID3, RIE1, RIN2, RIN3, RING1A, RING1B, RIP1, RIP4, RKL1, RKP, RLK, RLK902, RLP26, RLP27, RLP32, RLP33, RLP38, RLP5, RLP51, RMF, RMR1, RNR2A, RNS1,
ROC3, ROC4, ROC5, ROC7, ROD1, ROF1, ROL5, ROPGEF11, ROPGEF12, ROPGEF9, ROS3, ROXY1, ROXY2, RP1, RP2, RPA, RPA32B, RPA70C, RPC14, RPE, RPF3, RPL16A, RPL16B, RPL18, RPL3B,
RPN8A, RPP27, RPS15, RPS28, RPS4, RPSAb, RPT2b, RPT4A, RR10, RR14, RR20, RRP4, RRP41L, RRS1, RS2Z32, RS2Z33, RS31, RS31a, RSH1, RSH3, RSH4, RSR4, RSW10, RSW3, RSZ22,
RTFL16, RTFL19, RTFL4, RTNLB13, RUB3, RUP2, RUS2, RWA2, RXF12, S1P, SAB, SAC8, SAMBA, SAMC1, SAP, SAP10, SAP7, SAR1, SARA1A, SAT32, SAUR26, SAUR27, SAUR28, SAUR29, SBP3,
SBT3.5, SCAMP2, SCAMP5, SCAR2, SCL14, SCL21, SCL28, SCL30A, SCL8, SCO3, SCP2, SCPL12, scpl39, scpl48, scpl50, SCRL22, SCRL23, SD1-29, SD3, SDE5, SDG11, SDG14, SDG20, SDG38, SDH1-1,
SDH4, SDH6, SDH7, SDIR1, SDR3, SDS, SEC15A, SEC3B, SEF, SEH1H, SELT, SEN1, SEN2, SEP4, SERAT1;1, SERPIN1, SETH5, SETH6, SEX4, SFGH, SFH3, SFR2, SGR9, SGT, SGT1A,
SGT1B, SHH2, SHI, SHM4, SHN2, SHOC1, SHS1, SHV2, SHV3, SHW1, SHY2, SIB1, SIB2, SIEL, SIG2, SIGC, SIGF, SIP1, SIP2, SIP3, SIR, SIRB, SIS, SK13, SK20,
SK21, SK5, SK6, SKIP16, SKOR, SKP1, sks13, sks15, sks17, sks3, sks4, sks5, SKS6, SKU5, SLAH2, SLD1, SLK1, SLK2, SLOMO, SLP2, SLT1, SLY1, SMAP1, SMC2, SMO1-2,
SMP1, SNF7.1, SNF7.2, SNL4, SNOR37-2, SNRK2.1, SNRK2.3, SNRK2.5, SNZ, SOB3, SOL1, SOS2, SOS3, SOX, SP1L1, SP1L2, SP1L5, SPA2, SPA3, SPDS3, SPH1, SPHK2, SPL1, SPL12, SPL2,
SPL7, SPP, SPPL3, SPPL4, SPPL5, SPS2, SPS2F, SPY, SQE6, SQP2, SR34b, SRF1, SRF8, SRG1, SRO1, SRO3, SRO5, SRPK4, SRS2, SRS3, SRS5, SRS7, SS1, SSI2, SSL1,
SSR16, ST2A, STH, STIPL1, STL2P, STN7, STN8, STOMAGEN, STOP1, STP4, STP6, STP7, STR16, STRS2, STT3A, STV1, STY1, SUC6, SUC7, SUC9, SULTR1;3, SULTR3;2, SUN1, SUN2, SUS2,
SUT2, SUVH3, SUVR4, SVL4, SVR1, SVR3, SWC2, SWEET1, SWEET10, SWEET9, SWI3C, SYP111, SYP121, SYP123, SYP21, SYP31, SYP32, SYP42, SYP61, SYTA, TAF11b, TAF12, TAF13, TAF15b, TAF2,
TAF4, TAF6B, TAF8, TAFII21, TAG1, TAP38, TAPX, TAR1, TAS3b, TBL16, TBL19, TBL2, TBL20, TBL21, TBL23, TBL24, TBL25, TBL28, TBL30, TBL38, TBL41, TBL42, TBL43, TCP11, TCP17,
TCP20, TCP8, TCP9, TDF1, TEM1, TERT, TET13, TET14, TET2, TET3, TET9, TEX1, TFIIS, TGA1, TGA3, TGH, TH9, THA2, THH1, THIC, THM1, THO5, TIC, Tic20-I, Tic20-II,
TIC55-II, TIFY10B, TIFY7, TIL, TIM10, TIM13, TIM17-1, TIM23-1, TIM44-1, TIM50, TL29, TLP-3, TLP1, TLP11, TLP2, TMN7, TMT2, TMT3, TNO1, TOC159, TOC64-III, TOC64-V, TOE2, TOM2A, TOM3,
TOM5, TOM6, TOP3A, TOPP7, TOPP9, TOR, TOR1, TPC1, TPI, TPPC, TPPI, TPR13, TPR2, TPR3, TPR6, TPR7, TPS11, TRFL5, TRH1, TRM10, TRM11, TRM13, TRM14, TRM15, TRM19,
TRM20, TRM21, TRM25, TRM4, TRM5, TRM82, TROL, TRP1, TRS120, TRX z, TRX-M4, TRX1, TRX3, TRX5, TRXF1, TRZ1, TRZ4, TSO2, TSPO, TT5, TTG2, TTN1, TTN5, TTN8, TUA5,
TUA6, TUB6, TUB8, Tudor2, U2.2, U2AF35B, U49.1, U6-26, UBC12, UBC13, UBC17, UBC3, UBC37, UBC4, UBL5, UBP12, UBP13, UBP1A, UBP2, UBP23, UBP25, UBP6, UBP7, UBQ1, UBQ3,
UCC3, UCP3, UDG4, UGT71B6, UGT71C3, UGT71D1, UGT72B3, UGT72E1, UGT74F2, UGT78D2, UGT78D3, UGT85A4, UGT85A5, UGT88A1, UGT89B1, UMAMIT10, UMAMIT16-psi, UMAMIT2, UMAMIT26, UMAMIT40, UMAMIT43-psi, UMAMIT44, UMAMIT46, UMAMIT7, UMAMIT9,
UNE18, UNE2, UNE9, UNG, UP6, UPL2, UPP, URO, USP, UTR1, UVI4, UVR3, VAB1, VAR3, VDAC2, VDAC3, VDAC4, VDAC5, VEP1, VFB1, VHA-A1, VHA-A3, VHP2;2, VIK, VIM1,
VIP2, VIP4, VLN3, VMA10, VND1, VPS20.1, VPS20.2, VPS35B, VPS35C, VPS46.1, VPS46.2, VTC5, VTE5, WAG1, WAG2, WAV2, WCRKC1, WDR55, WEB1, WEE1, WHY3, WIH1, WIN1, WIP3, WIP4,
WNK1, WNK2, WNK4, WNK7, WPP1, WRKY10, WRKY15, WRKY2, WRKY20, WRKY22, WRKY25, WRKY26, WRKY3, WRKY32, WRKY4, WRKY47, WRKY48, WRKY51, WRKY58, WRKY59, WRKY75, WRKY8, WUS, WVD2, XBAT33,
XCT, XF1, XIB, XID, XIP1, XLG2, XND1, XPB2, XPL1, XRCC2, XRCC3, XRN3, XT1, XT2, XTH12, XTH13, XTH20, XTH3, XTH31, XTH6, XTH8, XXT4, XXT5, Y14, YAB5,
YAO, YLMG2, YLS9, YSL5, YUC1, YUC5, YUC7, YUC8, YY1, ZAP1, ZAR1, ZCF61, ZCW7, ZEU1, ZF14, ZFHD1, ZFP10, ZFP2, ZFP5, ZFP8, ZIP3, ZIP5, ZWI, ZYP1a
